# positive regulation of thyroid hormone generation

Organism: Homo sapiens
Source: Gene Ontology annotations
Aspect: biological process
Evidence codes: IEA electronic annotation; IMP mutant phenotype; ISS sequence or structural similarity

Any process that activates or increases the frequency, rate or extent of thyroid hormone generation.

Genes annotated directly (4):
- GATA3 (GATA binding protein 3): involved in, IMP PMID:19248180; IMP PMID:19723756
- HPN (hepsin): involved in, ISS
- PAX8 (paired box 8): involved in, IMP PMID:15356023; IEA
- SLCO1C1 (solute carrier organic anion transporter family member 1C1): involved in, IMP (has output thyroxine) PMID:18566113

Identifier: GO:2000611
Parent terms: is a positive regulation of hormone metabolic process; is a regulation of thyroid hormone generation
Regulates: positively regulates thyroid hormone generation
